Organism: Homo sapiens
Source: Harmonizome dataset GeneRIF Biological Term Annotations
Set type: biological term
Association: gene-biological term associations from literature-supported statements describing functions of genes
Measurement: association by literature curation

Genes (251):
AADAC, ABCB1, AKT1, ALOX5, ALPI, ANO1, AR, ARID1A, ARID4A, ATF4, ATG7, AURKA, AURKB, BAK1, BANP, BARD1, BASP1, BAX, BBC3, BCL11B, BCL2L11, BIRC5, BRD4, C6orf89, CASP2,
CASP8, CCAR2, CCNB1, CCND1, CCNT1, CD1D, CD7, CDH1, CDK5R1, CDK9, CDKN1A, CDKN1B, CFLAR, CFTR, CHD1, CHD4, CHEK1, CHRNE, CITED2, CLGN, COL2A1, CREBBP, CSK, CSNK2A1, CTBP1,
CTNNB1, CXADR, CXCL8, CYP11A1, CYP7A1, DAXX, DCC, DDX53, DEK, DNMT1, DNTTIP1, DSG1, E2F1, EGFR, ELL, ENHO, EP300, ESR1, ETV6, F3, FLG, FOXO1, FOXP3, GABPA, GADD45A,
GAPDH, GATA3, GCM1, GNAI2, GRK2, H2AX, H2AZ1, H3-3A, H4C16, HDAC1, HDAC10, HDAC2, HDAC3, HDAC4, HDAC5, HDAC6, HDAC7, HDAC8, HDAC9, HIC1, HIC2, HIF1A, HLCS, HMG20B, HMGA2,
HNF1A, HNF4A, HOXA10, HPGD, HR, HRAS, HSP90AA1, IFNA1, IFNB1, IFNG, IGF1R, IL10, IL13, IL5, ITCH, JUN, JUND, KAT2B, KAT8, KDM1A, KDM2A, KDM4A, KLF5, KLF6, KMT2A,
KRAS, LAT, LDHB, MAGEA1, MAGEA2, MAPT, MBD3, MDM2, MDM4, MECP2, MEF2A, MEF2B, MEF2C, MEF2D, MEN1, MICA, MICB, MIDEAS, MIER1, MIF, MIR1-2, MIR126, MIR19A, MIR206, MIR375,
MMP2, MMP9, MTA1, MTA2, MYB, MYC, NCOR1, NCOR2, NFE2L2, NFKB1, NFKB2, NFYA, NFYB, NFYC, NOS3, NOTCH1, NR3C1, PADI4, PAEP, PCNA, PDK4, PDPK1, PEA15, PHB1, PLAAT3,
PML, POU2F1, PPARG, PPP1CA, PRDX1, PRKAB1, PRKDC, PRMT5, PRP4K, PTEN, PTGS2, PTPN6, RAD23B, RANBP2, RARA, RCOR1, RECK, RELN, RFC1, RHOB, RUNX1, RUNX2, SALL4, SDHB, SENP1,
SERPINA1, SETD7, SIK2, SIN3A, SIN3B, SINHCAF, SIRT1, SIRT2, SIRT3, SIRT5, SIRT6, SIRT7, SKI, SLC2A4, SMAD3, SMAD7, SNAI1, SOD2, SP1, SP3, SPI1, STAT1, STAT3, STUB1, SUMO1,
TARDBP, TERT, TGFB1, TGFBR1, TGFBR2, TH, THRB, TLR4, TNFRSF9, TNFSF10, TNFSF9, TP53, TP73, TPPP, TRAF6, TRIM29, ULBP2, VDR, VEGFA, WNK4, WRN, WT1, XPC, XRCC6P2, YY1,
ZNF148

Gene set: deacetylase
